Organism: Homo sapiens
Source: miEAA, miRBase Seed family mature

microRNAs (1):
hsa-miR-550b-2-5p

microRNA set: UGUGCCU
